SCLC-22H
Homo sapiens, Enrichr library DepMap CRISPR GeneDependency CellLines 2023

Set type: genes whose CRISPR knockout reduces the fitness of a cancer cell line
Resource: https://depmap.org/

Genes (295):
AARD, ABHD17A, AHCYL1, AIFM1, AKTIP, ALG10, ARF6, ARHGAP11A, ARID1A, ARID2, ASCL1, ASH2L, ASPM, ATP5MG, ATP5PF, ATXN10, AURKAIP1, BARD1, BET1, BMPR1A, BRI3, C1orf122, C1QTNF12, C1QTNF4, CASC3,
CCDC12, CCDC43, CCDC6, CENPF, CEP55, CHD8, CIAO2A, CIT, CITED4, CKS2, CLPB, CNOT2, COA5, COG2, COG4, COQ2, COX10, COX11, COX15, COX19, COX4I1, COX5B, COX6C, CPD, CPOX,
CRYGD, CTAGE9, CTDNEP1, CTRB2, CUL2, DDX28, DEFB129, DHODH, DHX30, DIAPH1, DICER1, DLST, DNAJB11, DNLZ, DOT1L, DROSHA, DUSP8, DUXA, E2F1, E2F3, EARS2, EEFSEC, EGR2, EHMT2, EIF3L,
EIF5AL1, EIF5B, ENPP7, EXOC8, FAF2, FAM204A, FARS2, FBXO11, FGFR1, FKBP1A, FLII, FOXA2, FOXO3B, FURIN, GADD45GIP1, GET1, GFM1, GGTLC1, GOLGA6B, GOLGA8N, GOLGA8R, GON4L, GPI, H1-2, H2AC8,
H4C7, HARS2, HEXIM1, HSD17B10, ICE2, IGF1R, IGLON5, INSM1, INTS15, IPPK, IRS2, JMJD6, KAT2A, KBTBD2, KCNJ9, KIF14, KIFBP, KMT2A, KMT2D, LAGE3, LARS2, LENG8, LIG1, LRRC37A3, LRRC38,
LSM12, LST1, MAP1LC3B, MED10, MED7, MEIOC, MIX23, MKRN1, MRPL11, MRPL12, MRPL13, MRPL14, MRPL16, MRPL17, MRPL18, MRPL19, MRPL20, MRPL22, MRPL23, MRPL24, MRPL28, MRPL3, MRPL50, MRPL51, MRPL54,
MRPL9, MRPS18B, MRPS2, MRPS25, MRPS27, MRPS28, MRPS30, MRPS31, MRPS35, MRPS7, MRPS9, MT1X, MT2A, MYBL2, MZT2A, NAA30, NAA35, NABP2, NAMPT, NARS2, NCDN, NDE1, NDUFA2, NFE2L3, NFRKB,
NKAPD1, NKX2-1, NOSIP, NSRP1, NXT1, OR10C1, OR4C46, OR4K1, OTUD5, OVGP1, PARS2, PDCD6, PDCD6IP, PDS5A, PFAS, PGM3, PI4KB, PIGH, PLEC, PLEKHM1, PMM2, PNISR, POGZ, POLR2M, PPIH,
PRAMEF11, PRAMEF20, PRDM10, PRORP, PRPF39, PRRC2A, PSAT1, PSTK, PTP4A2, PTTG1, QRSL1, RABIF, RALA, RANBP1, RARS2, RBM12, RBSN, RCC1L, REV1, RFC1, RGP1, RGPD4, RHBDF1, RNF40, RTTN,
SAMD4B, SCG5, SCNM1, SCRT1, SDHAF2, SDHB, SEC23B, SEPHS2, SEPSECS, SETD2, SINHCAF, SIX1, SLC16A1, SLC20A1, SLC2A1, SLC33A1, SLIRP, SMARCA4, SNAP29, SNRNP48, SPAG5, SRRD, SSBP1, STAMBP, STAT5A,
SUCLA2, SUZ12, TADA2A, TADA3, TAFAZZIN, TCERG1, TEAD1, TEFM, TMEM230, TMX2, TOX4, TRIM61, TRMT10C, TRNAU1AP, TUFM, TWF1, TWNK, UBA6, UBAP2L, UBE2J2, UBE2V1, UMPS, UQCRQ, USE1, VMA21,
VOPP1, VPS29, VPS36, VPS53, VTI1B, WAC, WAPL, WARS2, XAGE3, YME1L1, ZC3H10, ZFAT, ZFC3H1, ZFR, ZIC2, ZNF143, ZNF593, ZNF658, ZNF730, ZNF91
